# AHRR (aryl hydrocarbon receptor repressor)

Organism: Homo sapiens
Source: ChEA3 tissue library, retina
Content: genes co-expressed with the factor in samples of this tissue

Co-expressed genes (300):
SIX1, CAV1, VEGFC, CREB3L1, IKBKE, CAVIN1, RARG, GLIS1, PRR16, LGALS1, RIN1, EMP3, FAM20C, CD44, FHOD1, FAM114A1, CSF1, SYNJ2, RP11-686D22.3, STC2, DOK1, LMNA, CDC42EP3, ANTXR2, ZCCHC24,
KLHL5, G6PD, HEXIM1, DRAP1, FTH1P15, GBP3, SIX4, TGFB1I1, RUNX2, FOXD1, TWIST2, CLMP, RP11-550F7.1, INHBA, UCN2, NQO1, AK5, IFNA1, HTATSF1P2, DAB2, PLIN3, MYOF, GJD3, EHD2, AC234582.2,
SEC24D, RP11-761N21.2, KCNK2, PCDHGA11, TMEM171, CASP1, UBA7, CYP2F2P, LMO7, NMI, GREM1, RASA3, MSRB3, TNFRSF10D, IFNWP19, CDH13, FHL3, CALHM2, SYNC, TAX1BP3, KCNN4, FLOT1, ALG1L6P, DAMA-236L13.20, SNAI1,
POGLUT3, NIBAN2, TNFRSF1A, AXL, MMP2, CCDC71L, TPM2, DCBLD1, CFL1, PML, DENND10P1, LPCAT2, RP11-989E6.13, ANO10, GNAI2, FOXC2, SH3BGRL3, TRIOBP, S100A16, TM4SF1, STK17B, RP11-686D22.7, OLFML2A, ILK, IQCJ-SCHIP1,
UGDH, LAMC1, ITGB1, TOR4A, PMS2P10, TICAM2, CREB3L2, TAGLN2P1, CBR3, C11orf68, ARSJ, VCL, CBLN3, CCDC85B, PARVA, SNRPEP4, MRC2, SH3BP4, RP11-101E5.7, S100A3, SH3RF1, SVIL2P, TPM4, RPS6KA2, BAG3,
NRP1, SH3RF3, RGS4, ANXA2, PLAT, SFRP1, SRPX, STK17A, GLT8D2, TRIM16, CSRP1, RP11-101E3.5, HSPB1P1, RP11-261C10.7, SRPX2, ETHE1, ARHGAP18, FHL2, RRBP1, RAB43, CKLF-CMTM1, VAMP5, LPAR1, PDCD1LG2, RP11-77K12.1,
PRSS23, PDLIM7, KCNIP3, RASL11A, TNS2, ELK3, ARTN, ADAMTSL1, FXYD5, RAB13, ISG15, CSPG4, EIF2AK4, CAPN2, TWIST1, MTMR11, EVA1B, FOSL1, PPP1R18, AC096582.9, SOCS1, PLCB3, CSPG4P13, ZNF575, IRF2BPL,
LXN, REXO2, TMEM256-PLSCR3, PHLDA2, FAH, HRH1, RSU1, TRAM2, RP13-128O4.3, WNT5A, RPSAP5, PYROXD2, S100A13, TAGLN2, RAB7B, ERLIN1, RP11-435F17.3, IGFBP6, VCAN, RHBDF1, FAM86DP, CDK2AP1, PLAC1, C12orf75, SPOCK1,
GAS6, TLN1, CCDC190, HTR7P1, GPR39, BANK1, S100A10, MSMP, BAX, GBP1, TK2, NKX2-5, ALCAM, FSCN1, PPP1R14B, ACTR3, QSOX1, WNT5B, CNN2, ARPC4, GLIPR1, WASHC2FP, CFAP45, YBX1P2, NAV1,
MYO18A, DSTN, S100A6, STEAP3, KCTD4, VDR, CKS1BP3, PCYT1A, CTD-2583A14.9, FN1, GGN, SLC20A1, SZRD1, RWDD2B, ZYX, PCDHGC5, GNA12, MAP3K14, IFNA8, TWSG1, ITGA5, NRGN, DOCK1, DYSF, PLEKHF1,
CTD-2228K2.1, DNAJC25-GNG10, ECM1, FRMD6, ABC13-48559800H2.1, CCBE1, STAT6, HPCAL1, B3GNT9, TP53, RP11-100G15.7, RAB34, MAMSTR, FOXE1, CYFIP1, DNMBP, CMTM7, NKX3-2, NEXN, AC098614.2, CKAP4, BCL3, RP4-576H24.4, CCDC102A, MAP7D3,
PSMD4P1, ISY1-RAB43, REEP3, LRRC8E, SDC3, CDKN1A, FKBP9, RP1-199J3.5, MSN, RRAS, WBP1LP2, WNT10B, PTGER4, IKBKG, NACC1, SIM2, CITED2, MLPH, LIMS1, HTR1D, MXRA8, CDC42EP5, ACTB, MT1E, IFNE
